Gene set: HP_RESTRICTIVE_VENTILATORY_DEFECT
Species: Homo sapiens
Database: MSigDB 2026.2.Hs, Human Phenotype Ontology
Description: Restrictive ventilatory defect. A functional defect characterized by reduced total lung capacity (TLC) not associated with abnormalities of expiratory airflow or airway resistance. Spirometrically, a restrictive defect is defined as FEV1 (forced expiratory volume in 1 second) and FVC (forced vital capacity) less than 80 per cent. Restrictive lung disease may be caused by alterations in lung parenchyma or because of a disease of the pleura, chest wall, or neuromuscular apparatus. [https://orcid.org/0000-0003-4546-6667, PMID:28194273]
Exact source: HP:0002091

Members (96):
ABCD3, ACP5, ADAMTSL2, ADSS1, ALMS1, ARSB, B3GALT6, BAG3, BICD2, BORCS8, BTNL2, CFAP410, CHCHD10, COL2A1, COPA, CSF2RA, CSF2RB, CTLA4, DDR2, DKC1, DLK1, DMD, DNAH11, DNASE1L3, DNMT3B,
DOCK11, DUX4, DUX4L1, ENG, FAM111B, FARSA, FBN1, FGFR3, FKRP, FLNB, FLVCR1, FRG1, GALNS, GDAP1, GIPC1, GLB1, GNPTAB, HCK, HES7, HLA-B, HLA-DPA1, HLA-DPB1, HLA-DRB1, HPS1, HPS4,
IKZF1, LRP12, LTBP3, MEG3, MEGF10, MESP2, MT-TL1, MT-TL2, MT-TN, MT-TS1, MYH7, MYO1H, NAA10, NKX2-1, NLRP3, NOTCH2NLC, NUTM2B-AS1, PIEZO2, PLOD1, POGLUT1, PRTN3, PTPN22, PUS1, PYROXD1, RFC4,
RILPL1, RNF168, RNU4ATAC, RPA1, RTL1, SELENON, SFTPA1, SGCG, SLC12A6, SLC34A2, SMCHD1, SNUPN, STAC3, SYNE1, TOR1A, TRAPPC11, TSC1, TSC2, TTN, UNC13A, WDR19
